Gene set: Hs 683
Species: Homo sapiens
Database: Enrichr library DepMap CRISPR GeneDependency CellLines 2023
Set type: genes whose CRISPR knockout reduces the fitness of a cancer cell line
Resource: https://depmap.org/

Genes (257):
ALG10B, ARF6, TIPARP, CCDC6, ARF1, ZNF593, RGPD4, SYNCRIP, AHCYL1, RRN3, GOLGA6D, PRDM10, CDC25A, EIF1AY, SETD2, BAZ1B, CDK5RAP3, ANTXRL, EIF5AL1, RBM33, ARHGAP11A, NFRKB, RNASEH2C, PTTG1, VCL,
CEP55, TADA2A, IL1R1, GET1, TIGD1, KIF14, SEPTIN14, SAR1A, TNPO1, CSDE1, PI4KB, WWTR1, TBL1XR1, BCAR1, ZC3H13, RCC1L, RPS2, MBTPS2, SMARCC2, RPL36A, MYD88, ATP23, C18ORF21, HAP1, UBE2G2,
ARID2, PKN2, SPATA31A7, SLC25A41, LCE2C, THAP12, ESCO2, RPL6, TOR2A, EIF3L, ZFP36L1, GOLGA8R, DDN, UFL1, FCGR1A, JUN, LST1, RSAD1, LUC7L2, CENPU, TRNAU1AP, NDUFB1, TXNRD1, KRT8, INTS4,
KRT31, TPRKB, MT2A, WDR70, TSC22D2, RNF31, PBRM1, SNRPD3, FOSL1, PCNX3, KIF2C, ITGB5, COXFA4, CWC25, VEZF1, COX6C, NFKBIE, KRTAP21-1, EHMT2, C1D, VEZT, CRK, TRIP12, UTP14A, HAPSTR1,
ANXA8L1, PTK2, NSMCE1, BRD7, CENPQ, RPS10, H3-3B, TEAD1, OR4X1, LCE1F, DAXX, NPM1, MPRIP, CTDNEP1, HNRNPA1, TLN1, LIN37, TUBB4B, CLCC1, CSH2, ATP5MC2, WDR26, PARN, FOXM1, MSL1,
TGIF1, TM2D1, HECTD1, CNOT2, NDE1, CENPO, ALDOC, EAF1, FOXO3, CAMLG, C3orf38, NSMCE2, OR10A4, FGFR1, YAP1, PRPF39, CDS2, EXTL3, RPL23A, CD44, EIF4E2, CNEP1R1, AQP7, HNRNPA1L2, LENG8,
GOLGA8N, PTBP1, MET, GPAT2, TSEN34, SGO2, ITGAV, UBE2S, SETDB2, HNRNPA2B1, PPP2R5C, ATP2B1, EIF3K, SP3, UBA5, RPL21, SMURF2, ELMO2, AIP, TBC1D28, GRAP, LMNA, UBIAD1, PPP2R2A, OR4C46,
RPSA, LMNB1, NDUFB4, UFC1, AK2, PSTK, RELA, EPOP, RPL15, NUP58, TRMT10C, NSMCE4A, IGLON5, RANBP1, OR7G2, WDR36, RPP25L, TM9SF3, CENPP, BBLN, FERMT2, DOCK7, ARHGEF5, AMY2A, RAB5C,
UBE2V1, RSPH9, EFR3A, CTAGE9, SPAG5, CDC25B, ANAPC13, RPL41, CKAP2, LSM12, RPL35A, RPL7L1, SUMO2, DROSHA, ICE2, ATXN10, NDUFAF3, FZR1, SMG1, CDK6, DDA1, FOXO3B, SMARCA4, MCMBP, UFM1,
FAM50A, CIT, PNKP, EEF1A1, LCMT1, FAF2, H3C11, RPL13A, LRRC37A2, PRRC2A, INTS14, CACNB3, KLHL11, POLR1G, KRTAP10-9, FBXO42, EXT1, PDCL3, MRE11, SNRNP48, LSM14A, ORC3, CPD, C9orf78, H3C3,
VPS36, POGZ, UBB, STAMBP, PRKAR1A, SPRR1B, PDCD6IP
